Organism: Homo sapiens
Source: Harmonizome dataset GO Molecular Function Annotations 2015
Set type: molecular function

Genes (80):
AANAT ARRB1 ASPNAT ATAT1 ATF2 BAZ1A BRCA2 CDYL CLOCK CREBBP EDF1 ELP3 ELP4 EP300 EPC1 ESCO2 GNPNAT1 GTF3C4 HAT1 HCFC1 HGSNAT ING3 KANSL1 KANSL2 KANSL3
KAT14 KAT2A KAT2B KAT5 KAT6A KAT6B KAT7 KAT8 MCRS1 MED24 NAA10 NAA11 NAA15 NAA16 NAA20 NAA30 NAA40 NAA50 NAA60 NAA80 NAGS NAT1 NAT10 NAT14 NAT16
NAT2 NAT8 NAT8B NAT9 NCOA1 NCOA2 NCOA3 OGA OGT PHF20 SAP130 SAT1 SAT2 SATL1 SMARCE1 SRCAP SUPT3H SUPT7L TADA1 TADA2A TADA3 TAF1 TAF10 TAF1L TAF5
TAF5L TAF6L TAF9 USP22 WDR5

Set: n-acetyltransferase activity
Catalysis of the transfer of an acetyl group to a nitrogen atom on the acceptor molecule. (Gene Ontology, GO_0008080)
Link: http://amigo.geneontology.org/amigo/term/GO:0008080
